Organism: Mus musculus
Source: Gene Ontology annotations
Aspect: molecular function
Evidence codes: IBA biological aspect of ancestor; IEA electronic annotation; ISO sequence orthology; ISS sequence or structural similarity

Genes annotated directly (1):
- Mcee: enables, IEA; ISS; IBA; ISO

GO term: methylmalonyl-CoA epimerase activity
Catalysis of the reaction: (R)-methylmalonyl-CoA = (S)-methylmalonyl-CoA.
Identifier: GO:0004493
Parent terms: is a racemase and epimerase activity
